Organism: Homo sapiens
Source: DGIdb

Targets (7):
- HSD17B10 (hydroxysteroid 17-beta dehydrogenase 10): DTC
- KCNH2 (potassium voltage-gated channel subfamily H member 2): DTC
- ADRB2 (adrenoceptor beta 2): agonist; ChEMBL, DTC
- IDH1 (isocitrate dehydrogenase (NADP(+)) 1): DTC
- EHMT2 (euchromatic histone lysine methyltransferase 2): DTC
- TP53 (tumor protein p53): DTC
- THPO (thrombopoietin): DTC

Compound: SALMETEROL XINAFOATE
